Organism: Schizosaccharomyces pombe
Source: PomBase single-locus phenotype annotations

Genes whose perturbation gives this phenotype (3):
- cdc2 (cyclin-dependent protein kinase Cdk1/Cdc2): cdc2-Y15F (amino_acid_mutation, Not assayed or wild type, Flow cytometry data) PMID:15297457
- cdc25 (protein tyrosine phosphatase Cdc25): cdc25+ (wild_type, Overexpression, Flow cytometry data) PMID:15297457
- cds1 (replication checkpoint kinase cds1): cds1delta (deletion, Flow cytometry data) PMID:28806726

Phenotype: decreased response to S-phase DNA damage checkpoint signaling
A cellular process phenotype in which a mitotic cell cycle arrest that normally occurs in response to the S phase DNA damage checkpoint (also known as the intra-S phase DNA damage checkpoint) is decreased. The S phase DNA damage checkpoint slows progression through S phase in response to DNA damage. In a mutant, the checkpoint may fail to arrest or delay cell cycle progression under appropriate conditions, or the incidence or duration of arrest or delay may differ from wild type under any specified set of conditions.
Identifier: FYPO:0003815
Synonyms: decreased response to intra-S DNA damage checkpoint signaling; decreased response to mitotic S-phase DNA damage checkpoint signaling; decreased S-phase DNA damage checkpoint during vegetative growth; reduced response to intra-S DNA damage checkpoint signaling
Parent terms: is a abnormal S-phase DNA damage checkpoint
